granulocyte macrophage colony-stimulating factor receptor complex (GO:0030526)
Mus musculus, miEAA, GO Annotations indirect mature

microRNAs (19):
mmu-miR-290a-5p mmu-miR-292a-5p mmu-miR-3064-5p mmu-miR-3085-3p mmu-miR-3110-5p mmu-miR-3473b mmu-miR-375-3p mmu-miR-378a-3p mmu-miR-466d-5p mmu-miR-466h-5p mmu-miR-466i-5p mmu-miR-466j mmu-miR-466k mmu-miR-466l-5p mmu-miR-466m-5p mmu-miR-466n-5p mmu-miR-5125 mmu-miR-669m-5p mmu-miR-759
